Organism: Homo sapiens
Source: Harmonizome dataset TargetScan Predicted Nonconserved microRNA Targets
Set type: microRNA
Association: target gene-microRNA associations predicted using nonconserved miRNA seed sequences
Measurement: association by computational motif search

Genes (957):
FRG2C, WNT3A, POLD3, MMD, THAP12, EFEMP2, AKR7A3, GGT6, PLA2G1B, LTBP2, AKR7L, EIF2AK2, AKR1C2, ANXA9, RAB41, C8orf58, HOOK2, SPRR4, KHK, ZNF169, NBPF3, CAPRIN2, CENPL, SMU1, ZNF750,
MAGEC1, IL23R, SLK, TRIB2, ZNF763, TMC5, OCSTAMP, STAT5B, GLRA4, CXADR, SRA1, OR2H1, MRGPRX3, ALPP, BUB1B, NETO2, SUDS3, GYPB, ALS2CL, ITPK1, LYSMD1, ZNF18, ZNF587, ADAM17, RAE1,
INPP5J, RNF8, TGM6, RSAD2, TUSC3, GABRG1, IL10RB, ERCC8, EYA3, KLF11, VPS4A, AHNAK, ACAD8, LYN, HTR1D, SOX6, ZNF200, RAD1, FRG2, ZMAT2, SRSF10, RAB36, PAQR5, TP73, MMACHC,
XG, SACK1E, C9orf57, MUC15, CARS1, TAS2R20, TTLL5, TPCN2, EFHC1, TP53TG3, PIPOX, OPTC, ALPK1, MATN2, KRT73, DAAM2, RBP1, STAC, ZKSCAN7, DARS1, PARVB, TMEM14EP, SNX20, FKBP1B, IGF2BP3,
CHPF2, ZNF417, RPL28, TP53TG3B, TP53TG3C, CENPH, FOXJ2, MIF4GD, TRADD, TMPRSS5, KRTDAP, KPNA1, LRP5L, TWNK, NHLRC2, CDHR3, NMUR2, FAM90A7, ACBD4, TMEM147, BEST1, C15orf40, C3orf80, ZSWIM3, DRC8,
CBFA2T3, SLC68A1, ERMAP, WFDC8, EARS2, TP53AIP1, TMEM139, SHISA8, KLHL1, TXNL4B, PPIL2, FRS3, CFAP418, CTSZ, RIPK1, UPB1, CAND2, ATCAY, REM2, BORCS8, LYPD6B, SELENOH, PSD2, YME1L1, ZNF416,
PAPPA2, SPATA31J1, ASB16-AS1, TAF4B, RILPL1, DSCR4, C3orf52, MUM1, DHRSX, TRIM10, KRT32, TMEM128, KIF5C, PEX5L, ZNF48, DRAM1, CYP4V2, NUGGC, IL3RA, LILRA5, SDF2, RHO, CEP89, SYT2, POGLUT3,
SLC26A9, HCFC2, BMS1, ZNF528, GIP, ZNF726, KANSL3, FAM110B, MAP3K15, TMT1A, CACNB3, STRIP1, ZNF709, STX6, GHSR, RTCA, SIGMAR1, ZNF431, SHOX, WDFY2, RBM8A, UROS, ACKR2, EGLN3, NTRK3,
ADGRF1, ATP6V0D2, LYRM4, SZT2, SDHAF2, COQ8B, TMEM52B, AARS2, ANKH, CYBB, CYP19A1, ISCA1, GLRX3, UPK3BL1, HIGD1A, HCAR3, CLTC, PRUNE1, QSOX1, BCAS4, CHEK1, PDCL, TNIK, GFRAL, DISP3,
CLDN18, SFR1, LHFPL2, SLC17A5, MTFMT, AWAT2, RASGRP4, ZNF234, CWC25, DUOX1, DBR1, CD300LF, MPV17L, PCBP3, TMEM231, TCTN2, SCP2, ARMS2, GK2, TICRR, ZC3H12A, C14orf119, ZNF253, SLC12A8, MAP3K11,
IFT46, PIGW, TMEM106A, S100A7A, GAREM2, SLC35F6, LYST, ZNF461, GFRA1, ST8SIA3, CCDC125, ZNF221, TCP10L2, CDH17, RBL1, KAT6B, DUXA, RFT1, PPID, RBM12B, ADRA1A, CYLC2, KCMF1, BNIPL, XKR4,
HJURP, KCND2, STRAP, VPS33A, GCHFR, HS3ST3B1, COMMD4, LAPTM5, PLIN4, TRPC4AP, SCD5, TRIM37, SLC22A23, ADCYAP1R1, CD3G, KCNV2, ARSD, SLC36A2, CXCR6, CXCR1, LRRC47, MANSC1, ZNF320, HSD3B7, SARS2,
ZNF527, NUDT19, TEX28, PLEKHJ1, HPSE, CLDN4, HOXC9, MAN2A2, GBP6, SLC39A3, FABP2, CA3, VWA2, SLC30A5, LPCAT3, POLR2J3, TRIM68, IRF4, BRIP1, TUBB4A, AMTN, WDTC1, MSMO1, C1orf159, LBX2,
SLC2A4, HCAR2, NEK2, MCTP2, SINHCAF, PISD, PDLIM2, PLEKHA5, CNFN, SLC10A2, CHRNB4, C8orf44, YIPF6, STAG3L1, LANCL2, FANCD2, PRAMEF1, PHF19, HROB, CNNM2, LRTOMT, MCPH1, TRIM6, KCTD12, TREML2,
WASHC5, SLC16A4, EXOC8, CEP20, OR51E2, RPS6KA5, ATG12, FTCD, RNF207, RHOQ, NOLC1, AGMAT, ZNF713, SEMA6A, CAMK1G, CNOT12, COL18A1, FCAR, FAS, LRRFIP2, YAF2, WDR76, RAB11FIP5, TMCC2, TAF11,
MEFV, NKX2-1, INHBE, RAB40C, BTNL3, EXOSC6, ATM, RBM48, PPHLN1, TSKU, SLC9A1, CTXN2, ESRP1, PIGZ, AARSD1, COBLL1, NUP153, ZFP3, CPSF2, AFMID, MON2, ADIPOQ, SERPINB9, GAL3ST4, CS,
CENPN, LRRC25, RBM34, CDC50A, BCKDK, MATN3, PRDM1, RPP38-DT, EPM2A, MC1R, NDUFC2, LRRC55, GNPNAT1, NFS1, CD300LG, LOC400736, MSS51, PRAMEF14, RAD52, AMFR, TRIM26, SPN, KIF2B, SLC15A1, UBE2D4,
ESPNL, SYNDIG1, MEPCE, LYNX1, TMEM132E-DT, TEDDM1, LMAN1, ZNF595, F3, RER1, EPHA10, PCBD2, TNFRSF9, CSRP1, WDR26, DLGAP1, L3MBTL2, INPP5B, SERPING1, GRHL1, GLB1L3, RBM3, B3GAT1, ACAP2, GSDMA,
CNN3, TRIM16, NFAM1, CARD6, COMMD1, ABITRAM, AP1S1, ZMYM6, NOCT, VPS13C, TRIM16L, MAPKBP1, ZNF835, PABIR2, SMAP1, PRH2, ZNF615, CLCC1, MED31, STEEP1, FBXO44, C1orf174, UBXN8, POLR2G, IL6R,
RPP30, LCN12, KTN1, HAPLN4, SUSD5, MOAP1, ZNF793, ZNF785, ATP1B3, ZNF716, PHLPP2, GTPBP3, GOLGA6L9, RHD, TRAK1, APOL6, ELF2, EEF1AKMT2, TPRN, MAP3K1, IFT52, GTF2IRD2, PROM2, ZNF561, STMN1,
ZNF850, TAT, EYA1, GTF2IRD2B, GPRC5A, NELL2, NOTO, CYP51A1, TPRG1L, NLRP2, TKT, CHST12, DBNDD1, SIGLEC14, SNTN, ERG28, BTN3A1, DCHS2, ELP3, DIP2A, ZC3HAV1, SART1, NAA30, BCKDHB, CYP27B1,
CASP8, PRRT2, EDEM1, PLET1, WFS1, HEMK2, POU4F2, MTFR1L, IRGQ, UFD1, STK36, NF2, SLC26A4, GSTM2, THAP3, FEZ1, TOR4A, CAPN2, SLX4, GOSR2, SIGLEC8, ARF3, TBC1D2, TPBGL, COG3,
CACNA1G, COX6B2, DDTL, PGAM5, CCDC97, AVPR1B, OLFM4, MUL1, CHLSN, IL17RE, POU2F3, TES, MRPL33, P2RX6, NCOA4, BCR, MAST3, USP33, CCL16, SLC6A17, ZBTB3, DPPA4, DYDC2, TMX1, ADGRA1,
MTUS2, CAP1, MPZ, LLGL1, PURG, UGT3A1, VPS53, NEDD9, TAF5L, PDPN, MDM2, MPHOSPH8, HAUS2, ZNF626, CAMLG, UPK1A, DTD2, CRIPTO, USH2A, PLEKHH1, LRRC18, LYZL6, MS4A10, THEM4, COPZ1,
SGO1, CCDC170, CCNP, PAQR7, TBCCD1, ZNF35, SGPL1, ETS2, SEC23A, TMEM68, TSPAN9, LAMA5, SLC5A5, TENT5A, ABCD4, TECPR2, SLC19A2, PFAS, ZNF506, CHMP1A, SLC5A9, FOXP3, FLCN, RBM43, ZNF829,
LTA, PLIN1, ZNF460, LTO1, C1QTNF2, GALNT13, ALDH3B1, RANBP10, SCNM1, PSME4, ARHGAP11A, GOLGA6L6, TNFAIP8L2-SCNM1, RTF2, CLDN6, MAU2, NCCRP1, SS18, TUFT1, GOLGA6L1, GOLGA6L10, ASAP2, CDC42EP4, SLC13A5, PDK2,
TRA2B, HLA-DPB1, FDXACB1, IDH3A, TTC23, GLIS3, GTF2E1, GAL3ST1, SP6, ZNF490, GOLM2, TSPAN31, HORMAD2, AKT3, EEF2K, GFM1, HCAR1, TERF2, GPR37L1, BDKRB2, PLAC8, PTGIS, MRPL49, VDR, KLHL7,
SLC13A3, RRP7A, ERI1, CEP250, SLC11A2, NIPA2, MBOAT1, TNFRSF14, PURA, FSTL1, TADA3, TVP23C, ACSF3, RSL1D1, C1QTNF6, TAF8, TMEM209, PEAK3, TAFA2, ME2, ZSCAN2, VMA22, HAUS3, C1orf198, CALHM4,
LPIN3, SIRPB1, CTSV, AMMECR1, CHRNB1, TAFAZZIN, MXRA7, LRRC10, ZNF598, ADD2, DCK, SLC30A7, ADRA2A, PNKD, SOHLH1, FLJ45513, HMGN4, ZNF43, EXD1, GPANK1, MUC21, IKBIP, C4orf46, NRIP3, RHOF,
RBAK, PPIP5K1, PIM2, ZDHHC22, HYOU1, DPY19L1, AKIP1, KNG1, TXNRD1, ADHFE1, IMPA1, RHOU, RAVER1, TBXA2R, EGF, PABIR1, DEPDC1, PFKL, ZNF546, PSPH, CACNG4, SLC10A1, PHLDB1, IRGC, SLC13A1,
ADAP2, CEP164, CALCA, UQCC3, PLBD2, SCML2, RARB, SLC45A2, CGNL1, PLCL1, MRAP2, LRRC15, ELAPOR1, CYP1A2, ASIC1, EPHA1, CD24, LSM5, APOBEC3C, CPA4, SCRT2, ZIK1, PDE7A, IFNGR2, CHRNA7,
NRG1, ZNF468, IFNAR2, ZNF329, NGDN, NUAK2, PGBDF, MAP2K2, RETREG2, ATXN1, TIMM22, TERF1, TNFSF9, TMEM132D, P3H4, DBNDD2, SLC46A3, R3HDM2, FLYWCH1, SLC25A45, IQCB1, NPR3, SPDEF, EIF2S3, SYS1,
THAP5, FRMD8, DSG2, WDR55, IZUMO4, STX2, ZNF552, COX16, SYNJ2BP-COX16, SLA2, MISO1, WNT2B, AUNIP, RAP1GAP2, OSBPL7, TCAF2, MOCS3, ERAS, SFRP4, VSIG10, CDKAL1, RAB21, TMEM184C, ARSB, SLC41A2,
ZNF488, EPHA4, EIF4E1B, ZSCAN29, LRRN4CL, ZSWIM7, AHCYL2, ZFP91, PLXNA4, FREM2, TRARG1, CYP20A1, CYREN, XPNPEP3, EVI5, GTF2H5, TSPAN11, SLU7, GTPBP1, RRM2, TRAPPC2, RGS7BP, TP53INP2, WHAMM, APOBEC3F,
ACTMAP, CDC42EP2, MPL, SERPINA4, KBTBD13, PPFIBP1, DCAF8, ZDHHC19, TMED2, DAZAP2, MYOF, WDHD1, TTYH2, ADM2, STAU2, UTP11, HOGA1, PLEKHA6, TIGD5, MECR, AMZ1, JAK3, MIEF2, PDE12, MCF2L2,
ADAM30, FAM53B, PDE6A, TMEM109, ADAMTS4, SLC6A5, WIPF2, PAK1, POLR2J2, CLIC6, SLC35E2A, MPIG6B, CLEC17A, EVPLL, ZNF708, FOXRED2, NUP43, LINC02897, MDH1B, PHKG2, ARCN1, TSC22D1, CCDC68, C19orf12, PRRG1,
EDNRA, PITPNM2, CEP152, TM2D2, DIP2B, PCGF2, OPTN, CLDN10, GLIPR1, SNX22, SEC63, RAD18, TASOR, ALG1, COPS7B, HOXB13, CHMP1B, SPPL3, RNF168, ANGEL1, OR7D2, TXLNB, STUM, MSANTD1, ZCCHC4,
SNAPC1, C2CD2, METTL6, AHSG, STIMATE, GPR83, GPR132, NFRKB, SACK1H, PSTPIP2, FAM217B, ADORA2B, ZNF562, NCDN, ZNF543, ZNF814, QPCTL, TSPYL4, LRRC3, PPEF2, PIGV, FTO, TIMM10B, RCOR3, ABCC5,
KIAA1671, MYO9A, ZNF765, PHF2, COL5A2, GAPT, TMEM80

Set: hsa-miR-1827
microRNA 1827. microRNAs (miRNAs) are short (20-24 nt) non-coding RNAs that are involved in post-transcriptional regulation of gene expression in multicellular organisms by affecting both the stability and translation of mRNAs. miRNAs are transcribed by RNA polymerase II as part of capped and polyadenylated primary transcripts (pri-miRNAs) that can be either protein-coding or non-coding. The primary transcript is cleaved by the Drosha ribonuclease III enzyme to produce an approximately 70-nt stem-loop precursor miRNA (pre-miRNA), which is further cleaved by the cytoplasmic Dicer ribonuclease to generate the mature miRNA and antisense miRNA star (miRNA*) products. The mature miRNA is incorporated into a RNA-induced silencing complex (RISC), which recognizes target mRNAs through imperfect base pairing with the miRNA and most commonly results in translational inhibition or destabilization of the target mRNA. The RefSeq represents the predicted microRNA stem-loop. [provided by RefSeq, Sep 2009] (NCBI Entrez Gene Database, 100302217)
Link: http://www.targetscan.org/cgi-bin/targetscan/vert_70/targetscan.cgi?mirg=hsa-miR-1827
